SELENOW (Homo sapiens): relations recorded in curated interaction databases

SELENOW interacts with GDPGP1 (BioGRID) [PMID 35831314]; HNRNPH1 (BioGRID) [PMID 26760575]; MOV10 (BioGRID) [PMID 22658674]; PARK7 (BioGRID) [PMID 18626009]; RNF123 (BioGRID) [PMID 29676528]; SMN1 (BioGRID) [PMID 30165668]; SMN2 (BioGRID) [PMID 30165668]; TSC1 (IntAct/BioGRID) [PMID 21653829].